NADPH Regeneration (GO:0006740)
Homo sapiens, Enrichr library GO Biological Process 2026

Set type: genes annotated to a Gene Ontology biological process
Resource: http://www.geneontology.org/

Genes (13):
NNT, DERA, PGD, H6PD, ALDH1L1, TKT, PGLS, RBKS, RPE, SHPK, ALDH1L2, G6PD, RPIA
